Relations of Homo sapiens GINM1 in curated interaction databases, through Pathway Commons

GINM1 interacts with ACVR2A (IntAct/BioGRID) [PMID 26186194, 28514442]; ACVR2B (IntAct/BioGRID) [PMID 28514442]; ADCY9 (IntAct/BioGRID) [PMID 26186194, 28514442, 33961781]; ADIPOR1 (IntAct/BioGRID) [PMID 28514442]; APLP2 (BioGRID) [PMID 33961781]; ARF5 (IntAct/BioGRID) [PMID 26186194, 28514442, 33961781]; ATP2B2 (IntAct/BioGRID) [PMID 26186194, 28514442, 33961781]; B3GAT1 (BioGRID) [PMID 34079125]; B4GALT5 (IntAct/BioGRID) [PMID 26186194, 28514442]; B4GALT7 (IntAct/BioGRID) [PMID 26186194, 28514442, 33961781]; BDKRB2 (BioGRID) [PMID 33961781]; BMPR1A (BioGRID) [PMID 26186194]; CA9 (BioGRID) [PMID 28692057]; CALCB (IntAct/BioGRID) [PMID 26186194, 28514442, 33961781]; CANT1 (IntAct/BioGRID) [PMID 26186194, 28514442, 33961781]; CFTR (IntAct) [PMID 35156780]; CHPT1 (IntAct/BioGRID) [PMID 26186194, 28514442]; CLSTN1 (IntAct/BioGRID) [PMID 26186194, 28514442]; CLU (BioGRID) [PMID 26186194]; CSGALNACT2 (IntAct/BioGRID) [PMID 26186194, 28514442, 33961781]; CSTL1 (BioGRID) [PMID 33961781]; CTSV (IntAct/BioGRID) [PMID 28514442]; CTXN1 (BioGRID) [PMID 33961781]; DAG1 (IntAct/BioGRID) [PMID 26186194, 28514442, 33961781]; ELOVL5 (BioGRID) [PMID 34079125].
GINM1 interacts with EPO (IntAct/BioGRID) [PMID 28514442]; FAM234B (BioGRID) [PMID 26186194, 33961781]; FATE1 (IntAct/BioGRID) [PMID 32296183]; FGFR1 (IntAct/BioGRID) [PMID 26186194, 28514442, 33961781]; FLVCR1 (IntAct/BioGRID) [PMID 26186194, 28514442, 33961781]; GALNT1 (BioGRID) [PMID 26186194]; GALNT12 (BioGRID) [PMID 26186194]; GCFC2 (IntAct/BioGRID) [PMID 26186194, 28514442, 33961781]; GLCE (IntAct/BioGRID) [PMID 26186194, 28514442, 33961781]; GLG1 (BioGRID) [PMID 26186194]; HLA-F (BioGRID) [PMID 26186194]; HS3ST2 (IntAct/BioGRID) [PMID 28514442, 33961781]; HS6ST2 (IntAct/BioGRID) [PMID 26186194, 28514442, 33961781]; INHBA (BioGRID) [PMID 33961781]; ITGB8 (IntAct/BioGRID) [PMID 26186194, 28514442, 33961781]; KDELR1 (BioGRID) [PMID 33961781]; KDELR2 (BioGRID) [PMID 33961781]; KIAA0319L (IntAct/BioGRID) [PMID 26186194, 28514442, 33961781]; KIR2DL4 (BioGRID) [PMID 33961781]; LDLR (IntAct/BioGRID) [PMID 26186194, 28514442, 33961781]; LMAN1 (IntAct/BioGRID) [PMID 28514442, 33961781]; LRIG3 (BioGRID) [PMID 26186194]; LRP11 (IntAct/BioGRID) [PMID 26186194, 28514442, 33961781]; LTBP1 (IntAct/BioGRID) [PMID 26186194, 28514442, 33961781]; MAN1A1 (IntAct/BioGRID) [PMID 26186194, 28514442, 33961781].
GINM1 interacts with MGAT1 (BioGRID) [PMID 26186194]; MICB (BioGRID) [PMID 33961781]; MPPE1 (IntAct/BioGRID) [PMID 28514442, 33961781]; NDFIP1 (IntAct/BioGRID) [PMID 26186194, 28514442, 33961781]; NMU (IntAct/BioGRID) [PMID 26186194, 28514442, 33961781]; NOMO1 (BioGRID) [PMID 33961781]; NRP1 (IntAct/BioGRID) [PMID 26186194, 28514442]; PCDH20 (BioGRID) [PMID 26186194]; PCDHGA5 (IntAct/BioGRID) [PMID 28514442, 33961781]; PDZD11 (IntAct/BioGRID) [PMID 26186194, 28514442, 33961781]; PLEKHA5 (IntAct/BioGRID) [PMID 26186194, 28514442, 33961781]; PTPRS (IntAct/BioGRID) [PMID 26186194, 28514442, 33961781]; QSOX2 (BioGRID) [PMID 26186194]; RAB5C (BioGRID) [PMID 34079125]; RBFOX3 (BioGRID) [PMID 26186194]; RDH11 (BioGRID) [PMID 26186194]; RNF149 (IntAct/BioGRID) [PMID 26186194, 28514442]; RUSF1 (BioGRID) [PMID 33961781]; SAR1B (BioGRID) [PMID 26186194]; SLC35F5 (IntAct/BioGRID) [PMID 28514442]; SMIM5 (BioGRID) [PMID 33961781]; SMOC1 (IntAct/BioGRID) [PMID 26186194, 28514442, 33961781]; TFIP11 (IntAct/BioGRID) [PMID 26186194, 28514442, 33961781]; TGOLN2 (BioGRID) [PMID 35696571]; TMEM59L (BioGRID) [PMID 26186194, 33961781].
GINM1 interacts with TMPRSS13 (BioGRID) [PMID 33961781]; TMX2 (BioGRID) [PMID 26186194]; TNFRSF10B (IntAct/BioGRID) [PMID 26186194, 28514442, 33961781]; TPST1 (IntAct/BioGRID) [PMID 26186194, 28514442]; ULBP3 (IntAct/BioGRID) [PMID 26186194, 28514442]; VAMP7 (IntAct/BioGRID) [PMID 26186194, 28514442, 33961781]; YIPF3 (BioGRID) [PMID 26186194].